Disease: Papillary ependymoma
Species: Homo sapiens
Database: DisGeNET, all sources
UMLS: C0334578
Class: Neoplastic Process

Score 0.3 or more (6):
- EPHB2 (EPH receptor B2)
- GDNF (glial cell derived neurotrophic factor)
- RAB3A (RAB3A, member RAS oncogene family)
- BCL7C (BAF chromatin remodeling complex subunit BCL7C)
- ZNF668 (zinc finger protein 668)
- RTBDN (retbindin)
